Disease: Joubert Syndrome 16
Species: Xenopus tropicalis
Database: Alliance of Genome Resources disease annotations
Description: A Joubert syndrome characterized by molar tooth sign on brain imaging, oculomotor apraxia, variable coloboma, and rare kidney involvement that has material basis in homozygous mutation in the TMEM138 gene on chromosome 11q.
Identifier: DOID:0110985
Synonyms: JBTS16; TMEM138-RELATED CONDITION
Parent terms: is a Joubert syndrome
Evidence codes: IEA electronic annotation

Associated genes (1):
- tmem138 (transmembrane protein 138): implicated via orthology, IEA based on TMEM138 (Hsa)
